# Ecdysteroid kinase-like (ECKL)

Organism: Drosophila melanogaster
Source: FlyBase gene groups

Members (51):
CG10513 CG10514 CG10550 CG10553 CG10559 CG10560 CG10562 CG11878 CG11889 CG11891 CG11892 CG11893 CG13360 CG13658 CG13659 CG13813 CG14314 CG16898 CG18765 CG2004 CG31087 CG31097 CG31098 CG31099 CG31102
CG31104 CG31288 CG31300 CG31370 CG31380 CG31436 CG31974 CG31975 CG32195 CG33301 CG33509 CG33510 CG33511 CG5126 CG5644 CG6830 CG6834 CG6908 CG7135 CG9259 CG9497 CG9498 CHKov1 CHKov2 JhI-26
pkm

Identifier: FBgg0001618
Parent terms: subgroup of Kinases (KIN)
